Gene set: behaviors
Species: Homo sapiens
Database: Harmonizome dataset GeneRIF Biological Term Annotations
Set type: biological term
Association: gene-biological term associations from literature-supported statements describing functions of genes
Measurement: association by literature curation

Genes (167):
GDF9, RHOA, PLK1, CKAP4, BAX, NOS1, NR3C1, GRIN2B, SLC18A2, HDAC5, PRLR, ZDHHC2, HTR2C, EPCAM, SPARC, KLF4, CDC6, CFTR, LGALS3, MAPK1, CNR1, CADM1, MECP2, ALDH1A1, CLOCK,
CHRNA3, EPB41, CXCL12, GTF2I, LUM, PTH2R, BCL2L1, REG1B, EIF4EBP1, SUDS3, ZBP1, NT5E, NOTCH1, BAK1, PDYN, MYC, MTDH, NF1, AVP, CHRNB4, BGN, OPRM1, VDR, INF2, ESR1,
FMOD, GABRA1, HLA-DRB1, PRL, XIAP, HRH1, SDC1, CD36, EZH2, SLC6A4, TAS1R2, RPS6KB1, CDH3, FYRD1, EZR, KCNH3, OXTR, ALK, GDF1, TWIST1, MCL1, TF, TP53, NOS2, HPSE,
CRYBB2, DRD2, CCN6, SRC, TCIM, PTH2, CDH17, IGF2BP3, CHRNA4, CDH2, NFKB1, EDN3, CYP2A6, GHRL, ERG, MET, PCDH17, BRCA1, HSPB1, SNCA, ESR2, PSEN1, MAOA, FCGBP, WT1,
MSI1, HGF, SLC1A1, GAD2, DIXDC1, DAOA, BCL2L10, ITGA3, BCAR3, PAK4, OR7G3, CTNNB1, OXT, DRD4, GLG1, VWF, GRIN1, EPHA7, HTR1B, BCL2, TGFB1, MIF, HTR1A, GNAI1, ERBB2,
CLCN1, CAMK4, APP, NMB, CD44, MIR21, CLDN1, IRF1, HTR2A, DIAPH2, IL1B, CHRNA5, INSIG2, CCN1, IGF1R, MDM2, NRXN3, DRD3, DDX3X, CYP2E1, BDNF, ABCB1, TPH1, BCAR1, DAOA-AS1,
HTT, MTOR, ADORA2B, TPH2, SLC6A3, CASP14, PDK1, BSG, CRH, WASF1, CDKN1A, GPSM1, ADAM19, CATSPER1, VEGFA, BIN1, WNT5A
